precuneus, left, superior lateral bank of gyrus
Homo sapiens, Harmonizome dataset Allen Brain Atlas Adult Human Brain Tissue Gene Expression Profiles

Set type: tissue
Association: gene-tissue associations by differential expression of gene across tissues
Measurement: gene expression by microarray

High expression (97):
- NOM1 (nucleolar protein with MIF4G domain 1)
- LOC100133150 (uncharacterized LOC100133150)
- METTL21C (methyltransferase 21C, AARS1 lysine)
- TEX29 (testis expressed 29)
- KDM3A (lysine demethylase 3A)
- CMAHP (cytidine monophospho-N-acetylneuraminic acid hydroxylase, pseudogene)
- PTH2R (parathyroid hormone 2 receptor)
- TDO2 (tryptophan 2,3-dioxygenase)
- RB1CC1 (RB1 inducible coiled-coil 1)
- PJVK (pejvakin)
- CTSL3P (cathepsin L family member 3, pseudogene)
- RCVRN (recoverin)
- PCDHB17P (protocadherin beta 17 pseudogene)
- ETF1 (eukaryotic translation termination factor 1)
- DEFA3 (defensin alpha 3)
- SEC16B (SEC16 homolog B, endoplasmic reticulum export factor)
- HEXIM1 (HEXIM P-TEFb complex subunit 1)
- TM7SF3 (transmembrane 7 superfamily member 3)
- OR2L3 (olfactory receptor family 2 subfamily L member 3)
- VGLL4 (vestigial like family member 4)
- DPAGT1 (dolichyl-phosphate N-acetylglucosaminephosphotransferase 1)
- PEX14 (peroxisomal biogenesis factor 14)
- S100A8 (S100 calcium binding protein A8)
- NLRP2 (NLR family pyrin domain containing 2)
- ZNF365 (zinc finger protein 365)
- CHAF1A (chromatin assembly factor 1 subunit A)
- GOLGA2P3Y (GOLGA2 pseudogene 3 Y-linked)
- SYMPK (symplekin scaffold protein)
- UBE2D4 (ubiquitin conjugating enzyme E2 D4)
- ABCF2 (ATP binding cassette subfamily F member 2)
- ADCY6 (adenylate cyclase 6)
- CHCHD4 (coiled-coil-helix-coiled-coil-helix domain containing 4)
- TARS2 (threonyl-tRNA synthetase 2, mitochondrial)
- RBSN (rabenosyn, RAB effector)
- MPHOSPH8 (M-phase phosphoprotein 8)
- PUS1 (pseudouridine synthase 1)
- EMC4 (ER membrane protein complex subunit 4)
- ABHD17AP4 (ABHD17A pseudogene 4)
- NOX4 (NADPH oxidase 4)
- EI24 (EI24 autophagy associated transmembrane protein)
- FBXO33 (F-box protein 33)
- SAMD4B (sterile alpha motif domain containing 4B)
- FN3KRP (fructosamine 3 kinase related protein)
- BLTP2 (bridge-like lipid transfer protein family member 2)
- STK4 (serine/threonine kinase 4)
- SYCE1 (synaptonemal complex central element protein 1)
- HERC2 (HECT and RLD domain containing E3 ubiquitin protein ligase 2)
- MAGEC3 (MAGE family member C3)
- DYNC2I1 (dynein 2 intermediate chain 1)
- YARS2 (tyrosyl-tRNA synthetase 2)
- SLC16A7 (solute carrier family 16 member 7)
- DPP8 (dipeptidyl peptidase 8)
- DRC4 (dynein regulatory complex subunit 4)
- OR2L2 (olfactory receptor family 2 subfamily L member 2)
- HHIPL2 (HHIP like 2)
- CCN1 (cellular communication network factor 1)
- RNA28S5 (RNA, 28S ribosomal 5)
- LOC730234 (uncharacterized LOC730234)
- SPATA2 (spermatogenesis associated 2)
- TSR2 (TSR2 ribosome maturation factor)
- VILL (villin like)
- COX7A1 (cytochrome c oxidase subunit 7A1)
- RAP2A (RAP2A, member of RAS oncogene family)
- FCRLB (Fc receptor like B)
- SENP3 (SUMO specific peptidase 3)
- ZNF25 (zinc finger protein 25)
- TRPM2 (transient receptor potential cation channel subfamily M member 2)
- TMEM250 (transmembrane protein 250)
- STEAP2 (STEAP2 metalloreductase)
- GSK3B (glycogen synthase kinase 3 beta)
- TVP23A (trans-golgi network vesicle protein 23 homolog A)
- LYRM7 (LYR motif containing 7)
- SUPT7L (SPT7 like, STAGA complex subunit gamma)
- RFPL1 (ret finger protein like 1)
- ARHGEF12 (Rho guanine nucleotide exchange factor 12)
- SACK1D (scaffolding CK1 anchoring protein D)
- DUXAP10 (double homeobox A pseudogene 10)
- TBCC (tubulin folding cofactor C)
- CLSTN1 (calsyntenin 1)
- KCNMB3 (potassium calcium-activated channel subfamily M regulatory beta subunit 3)
- UBE2M (ubiquitin conjugating enzyme E2 M)
- LIN28B (lin-28 RNA binding posttranscriptional regulator B)
- HEMK1 (HemK methyltransferase 1, mitochondrial release factors N(5)-glutamine)
- CYP4F35P (cytochrome P450 family 4 subfamily F member 35, pseudogene)
- URB1 (URB1 ribosome biogenesis factor)
- CTSL (cathepsin L)
- ARL4A (ARF like GTPase 4A)
- SLC25A26 (solute carrier family 25 member 26)
- RASD1 (ras related dexamethasone induced 1)
- SELENOT (selenoprotein T)
- CAMSAP2 (calmodulin regulated spectrin associated protein family member 2)
- AADAT (aminoadipate aminotransferase)
- TRIM51EP (tripartite motif-containing 51E, pseudogene)
- GLB1L3 (galactosidase beta 1 like 3)
- ADORA1 (adenosine A1 receptor)
- TTLL12 (tubulin tyrosine ligase like 12)
- C17orf100 (chromosome 17 open reading frame 100)

Low expression (391):
DAND5 TYMP ATP8B4 KBTBD13 IRF2BPL COXFA4L3 CD3E VGLL2 NFATC1 LGALS7 LGALS7B FGF6 GSC2 PHF7 ANKRD53 TMEM52 CGAS NHLH2 POLR2J2 SLC17A3 DERL3 FGF21 ZNF808 ABCC6 ZNF843
H2BC17 DGKQ BICRA ASIP TNFRSF13C LHB HOXC11 PTH2 NXPH4 MMP25 LINC01144 CLDN6 VESTAR SLC22A13 DKKL1 MCHR2-AS1 KRTAP21-2 SASH3 HCG9 ARID3A PLD4 SMAGP SCNN1B LLGL1 BHLHA15
ZNF157 IL36A TP73 H2BC13 ETV2 GPR35 EPHX3 WAS EN2 H2BC7 ST14 TRAPPC14 MOCOS PRAM1 ECHDC3 TNP2 H2AB2 RPN2 LYPD2 OR4X2 IL12RB1 SIGLEC7 LOC100133211 LTB4R2 SUN5
FERD3L HID1 KRTAP17-1 MIP ICAM4 LOC401176 MAGEB16 MNX1-AS1 ACTL9 NTN1 ZNHIT2 ALKBH7 PRSS57 SDC1 CTF1 H2BC6 TP53 ACSM2A RFX1 PITX3 MRGPRE RDH14 LAIR1 PERM1 PCNX3
OR2A20P ZBTB12 ELOA3P NFAM1 TMEM239 SOS1 MUC1 GFRA4 SUPT20H SLC16A3 ASMTL-AS1 TBX10 CFAP65 LY6G5C THOC6 SCARF1 TNFAIP8 ZNF572 PLA2G12A CD3D C20orf144 ASIC3 MGC34800 LOC284600 LOC729458
SPINDOC PRSS45P H2BC26 PRDM13 FAM13B NDOR1 SALL4 NUTM2E NCCRP1 AGAP2-AS1 POFUT1 GAPDHS RBM22 NOC4L OXT PRICKLE3 NTF3 SLC13A4 GDF5 SPATA25 MARCO KRTAP19-4 MXRA8 KRTAP8-1 SMTNL2
CCNB2 CLDND2 KRTAP20-2 DPRX KPLCE NAPSA UNC13D PRR35 PPP2R3B IRX1 HCST POLM LDLRAD2 APRT LOC100131582 ZC3H3 YIF1B LGALS4 HCAR2 KIF12 SLC16A8 CDSN NOP14-AS1 OPN1LW MINPP1
NRG2 OGN DEFB135 TRIOBP CLDN19 RFPL4A ZDHHC12 IRF1 TSHB WASH7P C7 TAT MOB3A NAMPT STT3B SPINT1 PTGER1 FGFR4 SSTR4 ETV3 SPMIP9 CACFD1 USP30-AS1 COX6A2 ECE2
ZNF296 KRTAP5-10 EIF5A ST8SIA2 ATP1A1-AS1 PHOSPHO1 GLIS2 UCMA SPRR1A CXCR1 AHNAK CYP2F1 OR6N2 TMIGD2 SLC22A31 IRAK2 AKR1B10 NOP9 CACNG5 S1PR3 OSGIN1 ALPP FBXL9P CBLC FRMD1
OXLD1 PGF H2AC12 PRF1 AMN FOXA3 ADGRD2 CYP26C1 MYEOV PRR21 HOXB4 PTPRCAP KCNK13 TACR2 CIMAP2 CHST12 H2BC9 OR8G2P TBX21 H2BC10 DUOXA2 NKX6-3 SCYL2 SNAI2 DNAAF3
MUC3B MUC3A DNAJB13 H2BC15 IGFLR1 GHRHR GAS8-AS1 PCDHGA7 H2BC3 LYZL6 LOC79999 SP3 LRRC4B TZMP1 EXOC3L1 DEFB104A TMEM72 GH1 CEP162 TKTL1 KRTAP19-7 TGM7 PIK3R5 CSF1 CABP7
MAFA CRB3 PAX1 CSNK1D RIPK1 IFNL3 DAB2 STIMATE XRCC3 CD14 ZNF746 CTRC CEL OR10Q1 CDHR5 CALHM3 LOC644422 SLC22A12 ATXN1L ZNF845 LHX3 IL21R NPC1L1 PIAS3 MRGPRX4
PERP CYP2A13 C20orf204 BIN3-IT1 ITPRID1 ZNF569 NAIF1 LYPD3 GUCA2A MYO15B UGT2B15 TSPAN10 PDE6G TRIP10 ZNF790 ALDH16A1 NPB H2BC14 POM121L4P ESPNL POLR2J KISS1 RAMP2 GPR32 GPHB5
LMX1A LFNG CCDC71 KIFC1 TBC1D10C CCDC120 CHRNA4 KRTAP3-2 IRX5 DEFB132 SOX15 TOR4A ATP1B4 PRR23A RSPH6A CASP8 CSF2RB LILRA4 LCN6 VPREB1 ITGAL ZNF468 OR10H1 KRTAP1-4 KLK12
RAB20 LOC390705 SP6 NOS3 PRSS22 CAPZA1 CISH ZC3H8 SIGLEC5 ZMYND15 MYBPC3 OLIG3 KLKB1 KDELR1 PITX2 TMEM252 NLRP1 TFF1 OS9 GKN1 NOTUM LOC730183 CIMAP1A ELOVL3 FCGBP
MNX1 LPAR5 AQP5 LTC4S RPL39 ZNF805 OR11H12 LINC02076 MUC12 MIA APOA1 SPOUT1 MYD88 OR13C8 SYCN CAGE1
